Organism: Saccharomyces cerevisiae
Source: YeastEnrichr library PPI Hubs BioGRID 2018
Set type: interaction partners of the named gene

Genes (140):
- UBC
- SCS2 (phosphatidylinositol-binding protein SCS2)
- SBP1 (Sbp1p)
- CDH1 (Cdh1p)
- MIA40 (Mia40p)
- RPS1B (40S ribosomal protein eS1 RPS1B)
- TMA108 (Tma108p)
- NUP60 (FG-nucleoporin NUP60)
- RPS18A (40S ribosomal protein uS13 RPS18A)
- YHM2 (Yhm2p)
- TIF1 (translation initiation factor eIF4A)
- TSR2 (Tsr2p)
- ASM4 (FG-nucleoporin ASM4)
- MNN10 (alpha-1,6-mannosyltransferase)
- TFA1 (transcription factor TFIIE subunit TFA1)
- RVB2 (RuvB family ATP-dependent DNA helicase reptin)
- TOM1 (E3 ubiquitin-protein ligase TOM1)
- NUP42 (FG-nucleoporin NUP42)
- SSO2 (syntaxin)
- RAD51 (recombinase RAD51)
- POM33 (nucleoporin POM33)
- KAP95 (karyopherin beta)
- OAC1 (Oac1p)
- NUP159 (FG-nucleoporin NUP159)
- NUP57 (FG-nucleoporin NUP57)
- TDH3 (glyceraldehyde-3-phosphate dehydrogenase (phosphorylating) TDH3)
- KAP104 (Kap104p)
- SAS2 (histone acetyltransferase)
- HAT1 (histone acetyltransferase catalytic subunit HAT1)
- HTA1 (histone H2A)
- ASR1 (ubiquitin-protein ligase ASR1)
- RPN1 (proteasome regulatory particle base subunit RPN1)
- GCN1 (Gcn1p)
- RPS3 (40S ribosomal protein uS3 RPS3)
- RPS1A (40S ribosomal protein eS1 RPS1A)
- ERP2 (Erp2p)
- CMR1 (Cmr1p)
- ASF1 (nucleosome assembly factor ASF1)
- LNP1 (Lnp1p)
- NSP1 (FG-nucleoporin NSP1)
- SUP35 (translation termination factor GTPase eRF3)
- PER33 (Per33p)
- RPS14B (40S ribosomal protein uS11 RPS14B)
- SSB1 (Hsp70 family ATPase SSB1)
- RPT5 (proteasome regulatory particle base subunit RPT5)
- KOG1 (ubiquitin-binding TORC1 subunit KOG1)
- ERG6 (sterol 24-C-methyltransferase)
- POR1 (porin POR1)
- HOC1 (alpha-1,6-mannosyltransferase)
- SAS5 (Sas5p)
- NUP100 (FG-nucleoporin NUP100)
- EIS1 (Eis1p)
- TEF4 (translation elongation factor EF1B gamma)
- ESA1 (NuA4 histone acetyltransferase complex catalytic subunit ESA1)
- IRR1 (cohesin subunit IRR1)
- PAT1 (deadenylation-dependent mRNA-decapping factor PAT1)
- TAT1 (amino acid transporter TAT1)
- PHO86 (Pho86p)
- SUP45 (translation termination factor eRF1)
- EMW1 (tetratricopeptide repeat-containing protein EMW1)
- RPL25 (60S ribosomal protein uL23 RPL25)
- SIS1 (type II HSP40 co-chaperone SIS1)
- YAP1 (DNA-binding transcription factor YAP1)
- AAC3 (ADP/ATP carrier protein AAC3)
- PET9 (ADP/ATP carrier protein PET9)
- MCY1 (putative cysteine synthase)
- SEC7 (Arf family guanine nucleotide exchange factor SEC7)
- LYS12 (homoisocitrate dehydrogenase)
- NUP116 (FG-nucleoporin NUP116)
- RPS0A (40S ribosomal protein uS2 RPS0A)
- MIR1 (Mir1p)
- SSA4 (Hsp70 family chaperone SSA4)
- HAT2 (Hat2p)
- NUG1 (RNA-binding GTPase NUG1)
- HTA2 (histone H2A)
- RPS11A (40S ribosomal protein uS17 RPS11A)
- MYO4 (myosin 4)
- GLT1 (glutamate synthase (NADH))
- RPS26A (40S ribosomal protein eS26 RPS26A)
- RPL13A (60S ribosomal protein eL13 RPL13A)
- YRA1 (RNA-binding protein YRA1)
- SMC5 (DNA repair ATPase SMC5)
- RPS5 (40S ribosomal protein uS7 RPS5)
- NUP1 (FG-nucleoporin NUP1)
- FUN19 (Fun19p)
- RPN11 (proteasome regulatory particle lid subunit RPN11)
- BUD20 (Bud20p)
- ILV6 (acetolactate synthase regulatory subunit)
- KTR3 (mannosyltransferase KTR3)
- SLA1 (cytoskeletal protein-binding protein SLA1)
- RPS8A (40S ribosomal protein eS8 RPS8A)
- HHF2 (histone H4)
- RPL18A (60S ribosomal protein eL18 RPL18A)
- ISW1 (chromatin-remodeling ATPase ISW1)
- AHA1 (Aha1p)
- IDH2 (isocitrate dehydrogenase (NAD(+)) IDH2)
- KIC1 (putative serine/threonine protein kinase KIC1)
- RTN1 (Rtn1p)
- CSE4 (centromeric DNA-binding histone H3-like protein CSE4)
- HHT2 (histone H3)
- EST1 (Est1p)
- FAP7 (nucleoside-triphosphatase)
- TIF2 (translation initiation factor eIF4A)
- HTZ1 (histone H2AZ)
- GSP1 (Ran GTPase GSP1)
- RPL8A (60S ribosomal protein eL8 RPL8A)
- ECM1 (Ecm1p)
- MLP2 (Mlp2p)
- GCR1 (transcription regulator GCR1)
- RPN10 (proteasome regulatory particle base subunit RPN10)
- HHF1 (histone H4)
- RPL23A (60S ribosomal protein uL14 RPL23A)
- SSA1 (Hsp70 family ATPase SSA1)
- RFA1 (replication factor A subunit protein RFA1)
- NUC1 (ribonuclease)
- YPT31 (Rab family GTPase YPT31)
- NIC96 (linker nucleoporin NIC96)
- RVB1 (RuvB family ATP-dependent DNA helicase pontin)
- HTB1 (histone H2B)
- TIF4631 (translation initiation factor eIF4G)
- SRM1 (Ran guanyl-nucleotide exchange factor)
- SSF1 (rRNA-binding ribosome biosynthesis protein)
- LCB2 (serine C-palmitoyltransferase LCB2)
- PUF2 (Puf2p)
- CBP3 (Cbp3p)
- HHT1 (histone H3)
- NUP2 (nucleoporin NUP2)
- NUP49 (FG-nucleoporin NUP49)
- SLC1 (1-acylglycerol-3-phosphate O-acyltransferase SLC1)
- KGD2 (dihydrolipoyl transsuccinylase)
- MRP35 (mitochondrial 54S ribosomal protein bL35m MRP35)
- CSA1 (Csa1p)
- FTH1 (Fth1p)
- DHH1 (DExD/H-box ATP-dependent RNA helicase DHH1)
- NBP1 (Nbp1p)
- TRM112 (RNA methylation protein TRM112)
- SPB4 (ATP-dependent RNA helicase SPB4)
- URA2 (bifunctional carbamoylphosphate synthetase/aspartate transcarbamylase)
- GSP2 (Ran GTPase GSP2)
- SRP1 (karyopherin alpha)

Set: KAP123
